Organism: Mus musculus
Source: SMPDB, Enrichment Map gene sets
Note: members projected from human orthologs

Genes (8):
- Hc (hemolytic complement)
- Cfb (complement factor B)
- C6 (complement component 6)
- C3 (complement component 3)
- Cfp (complement factor properdin)
- Cfd (complement factor D)
- C8a (complement component 8, alpha polypeptide)
- C9 (complement component 9)

Pathway: Alternative Complement Pathway
Identifier: SMP0063815
